Organism: Arabidopsis thaliana
Source: Gene Ontology annotations
Aspect: cellular component
Evidence codes: IBA biological aspect of ancestor

Genes annotated directly: part of, IBA (17):
AT1G53690, RPB5C, NRPB8B, NRPB12, NRPB5, NRPB8A, AT3G13940, NRPA1, AT3G25940, NRPB6A, RPC14, AT1G61700, ATRPAC42, NRPB10, NRPA2, NRPB6B, AT3G16680

GO term: RNA polymerase I complex
RNA polymerase I, one of three nuclear DNA-directed RNA polymerases found in all eukaryotes, is a multisubunit complex; typically it produces rRNAs. Two large subunits comprise the most conserved portion including the catalytic site and share similarity with other eukaryotic and bacterial multisubunit RNA polymerases. The remainder of the complex is composed of smaller subunits (generally ten or more), some of which are also found in RNA polymerase III and others of which are also found in RNA polymerases II and III. Although the core is competent to mediate ribonucleic acid synthesis, it requires additional factors to select the appropriate template.
Identifier: GO:0005736
Synonyms: DNA-directed RNA polymerase I complex
Parent terms: is a DNA-directed RNA polymerase complex; is a nuclear protein-containing complex; part of nucleolus
